# hsa00860 Porphyrin and chlorophyll metabolism

Organism: Homo sapiens
Source: miEAA, miRWalk Pathways mature

microRNAs (43):
hsa-miR-15b-5p, hsa-miR-19b-3p, hsa-miR-30a-5p, hsa-miR-937-3p, hsa-miR-25-3p, hsa-miR-186-5p, hsa-miR-122-5p, hsa-miR-148a-3p, hsa-miR-124-3p, hsa-miR-130b-3p, hsa-miR-218-5p, hsa-miR-148b-3p, hsa-miR-155-5p, hsa-miR-98-5p, hsa-miR-29b-2-5p, hsa-miR-222-3p, hsa-miR-26b-5p, hsa-miR-92a-3p, hsa-miR-193b-3p, hsa-miR-142-3p, hsa-miR-140-3p, hsa-miR-93-5p, hsa-miR-941, hsa-miR-125b-5p, hsa-miR-1-3p,
hsa-miR-10b-5p, hsa-miR-17-5p, hsa-miR-361-5p, hsa-miR-16-5p, hsa-miR-331-3p, hsa-miR-335-5p, hsa-miR-128-3p, hsa-miR-192-5p, hsa-miR-423-3p, hsa-miR-320a-3p, hsa-miR-375-3p, hsa-miR-196a-5p, hsa-miR-760, hsa-miR-484, hsa-miR-30c-5p, hsa-miR-92b-3p, hsa-miR-1301-3p, hsa-let-7e-5p
